Kinase: ABL1 (ABL proto-oncogene 1, non-receptor tyrosine kinase)
Species: Homo sapiens
Database: KEA3, ARCHS4.coexp library
Content: genes co-expressed with the kinase across public RNA-seq samples

Co-expressed genes (300):
ABCC1, ACIN1, ACLY, ACTN1, ACTN4, ADAMTS7, ADGRA2, AEBP1, AFAP1, AKT1, AKT1S1, AMOTL2, ANKRD52, AP2B1, AP3D1, APP, ARFGAP1, ARHGAP35, ARHGEF17, ATAD3A, ATN1, ATP2A2, ATXN2L, ATXN7L3, B4GALT2,
BAG6, BCAR1, BCL9L, BLTP2, BMP1, BTBD2, CALR, CANX, CAPNS1, CARM1, CAVIN1, CCAR2, CD151, CDC42BPB, CDC42EP1, CENPB, CHD4, CHERP, CHPF, CHPF2, CIZ1, CKAP4, CLIC4, CLUH, CNOT12,
COL16A1, COL18A1, COL1A1, COL1A2, COL4A2, COL5A1, COL6A1, COL6A2, CPSF1, CRTAP, CTNNA1, CUL7, DAB2IP, DAG1, DAPK3, DAZAP1, DBN1, DDB1, DDX42, DVL1, DVL3, ECE1, EEF2, EFEMP2, EHD2,
EIF3B, EIF3C, EIF4G1, EIF4H, EMILIN1, EPHB4, ERF, EVC, EXT1, FAM168B, FBN1, FBXL19, FKBP10, FLNA, FN1, FSCN1, FSTL1, FUBP3, GALNT2, GANAB, GATAD2A, GCN1, GIPC1, GLYR1, GNB1,
GPC1, GPR107, GPSM1, GTF3C1, HCFC1, HDGF, HDLBP, HIRA, HMGA1, HNRNPAB, HNRNPL, HNRNPUL1, HNRNPUL2, HNRNPUL2-BSCL2, HUWE1, HYOU1, ICMT, IGFBP4, ILF3, INCENP, INF2, INPPL1, INTS1, IPO7, IRAK1,
ITGB5, ITPR3, KDM5C, KHSRP, KIF1C, KIFC1, KIRREL1, KPNB1, LAMB1, LAMB2, LAMC1, LAMP1, LARP1, LASP1, LDB1, LLGL1, LMNB2, LONP1, LOXL1, LOXL2, LRP1, LRP5, LRRC59, LTBP2, LZTS2,
MAP4, MARVELD1, MAST2, MAZ, MEGF8, MFGE8, MGAT4B, MINK1, MLEC, MLLT1, MMP14, MMP2, MOGS, MPRIP, MRC2, MTA1, MTA2, MTOR, MXRA8, MYBBP1A, MYH9, MYO1C, NACC1, NCLN, NCOR2,
NDST1, NELFB, NFE2L1, NIBAN2, NID1, NLGN2, NOP9, NT5DC2, NUCB1, NUMA1, P3H3, P4HB, PBX2, PCNX3, PDGFRB, PES1, PHRF1, PIEZO1, PIK3R2, PIP5K1C, PKD1P1, PKM, PKN1, PLCB3, PLCG1,
PLOD1, PLXNA1, PLXNB2, POFUT2, POM121, PPP1R26, PRKCSH, PRPF8, PRR12, PRRC2A, PRRC2B, PSMD3, PTK7, PTMS, PTPA, PTPN23, PTPRS, PXDN, RAD23B, RAI1, RAVER1, RBM15B, RCC2, REPIN1, RRBP1,
SBF1, SCAF1, SCARF2, SCRIB, SDF4, SEC16A, SEC61A1, SELENON, SEPTIN9, SERPINH1, SH3BP4, SH3BP5L, SH3GL1, SH3PXD2A, SHC1, SKI, SLC12A4, SLC1A5, SLC39A7, SLC4A2, SLC7A1, SMG5, SMTN, SND1, SNRNP70,
SNX33, SREBF2, SRRM2, SSRP1, STRN4, SUPT6H, SYDE1, SZRD1, TAF15, TAOK2, TBC1D9B, TCF3, TEAD1, TEAD2, TEAD3, TIMP2, TLN1, TMEM184B, TMEM214, TNPO2, TNRC18, TPM4, TRAF7, TRAM2, TRIM28,
TRIO, TRRAP, TSPAN9, TSSK5P, TTLL12, TTYH3, U2AF2, UBA1, UBFD1, UBR4, UBTF, UPF1, USP5, VARS1, VAT1, WIZ, YBX1, YKT6, ZBTB12, ZC3H7B, ZDHHC5, ZDHHC8, ZNF512B, ZNF598, ZNF664
